Curated Gene Ontology annotations of one organism
Evidence codes: IDA direct assay

(E)-beta-ocimene synthase activity (molecular function, GO:0034768)
- TPS1 (Trans-ocimene synthase, chloroplastic): enables, IDA

alpha-thujene synthase activity (molecular function, GO:0102700)
- TPS2 (Alpha-thujene synthase, chloroplastic): enables, IDA
- TPS3 (Alpha-thujene synthase TPS3, chloroplastic): enables, IDA

sabinene synthase activity (molecular function, GO:0080015)
- TPS3: enables, IDA

green leaf volatile biosynthetic process (biological process, GO:0010597)
- TPS2: involved in, IDA
- TPS1: involved in, IDA
- TPS3: involved in, IDA

monoterpene biosynthetic process (biological process, GO:0043693)
- TPS2: involved in, IDA
- TPS1: involved in, IDA
- TPS3: involved in, IDA

Organism: Litsea cubeba
